Organism: Homo sapiens
Source: Enrichr library Rummagene signatures
Set type: gene sets mined from supplementary tables of open-access papers
Resource: https://rummagene.com/

Labelled up (601):
PRR16, CLIP2, PRSS51, EPB41L1, CXCL2, ENKUR, PEAR1, SLC48A1, TMEM156, CCL24, FABP4, TSPAN32, OAS1, GGT1, GCNT3, ACE, LTBP3, BTC, ALDH1A2, RASSF5, SYNJ2, ACSS1, IQSEC2, TRERF1, TM4SF19,
MX2, ANKRD29, ABCA3, BAHCC1, HMCN2, CD82, GGTLC2, TNS3, SLC47A2, AKR1C4, LGALS9C, F3, PDZK1IP1, NFE2, IGFBP6, C1QTNF2, TRANK1, RASA4B, ATP8B3, UBE2L6, APOL2, CD93, RAPSN, NPC2, FGF18,
H2AC4, ADAP1, SLC47A1, TM4SF1, PCDH18, OSR1, JADE2, C1S, MARCHF2, CLMN, IFITM2, RBM47, BMF, PAK3, NINJ1, TLR6, AGT, H4C3, AQP5, ADAMTS6, CCN5, FOXQ1, TDRKH, ELN, TMEM270,
TMEM158, CLDN4, PROM2, SLIT2, GRAMD1B, IL22RA1, FUCA1, IGFBP4, H4C11, SLC2A5, TMC6, IFIT1B, CDKN1A, RAPGEF3, ASAP3, SEC14L5, BATF2, PLAC9, PDE7B, GRPR, ATOH8, ABLIM3, P2RY1, KPNA7, USP53,
SLC8A1, C1QTNF1, AOX1, SACK1A, TNFSF14, RYR2, DHRS2, ROBO3, APOL1, OAS3, RAB3B, GRAMD1C, WNT7B, RALGPS2, KLHL29, PCDHB9, GNG11, TMPRSS3, TMEM255B, SCN9A, ZDHHC23, TNFRSF14, CNIH3, ATP1A3, ST3GAL5,
CXCL1, ANKS1B, SYNPO2, H4C1, SNPH, RP1L1, CDA, NDST4, BATF, RHOU, SPRED3, CCRL2, IL24, MEIS3P1, APOL4, HSD17B14, SPP1, H4C2, LRRC75A, SH2D5, H4C12, PIK3IP1, SIGLEC6, H4C15, TNFAIP6,
TCEA3, ETV1, IL2RB, SCARF1, FGF1, IL11RA, HES2, TMC8, H4C8, NKAIN1, MAGEB6B, ARID3A, TLR1, IL15, LRRC25, ACP5, ALDH1A3, PAG1, GPR37L1, LYPD3, CPNE5, CDC42EP4, PDLIM1, FCMR, PCDH9,
COL16A1, ODAD1, GDPD5, SHROOM2, RRAD, BIRC3, GPRC5C, FAP, SCIN, SLC67A1, SCN8A, IFIH1, FBLN2, NOXA1, CRABP2, ZNF488, ATP2B2, LRRC15, CRLF1, CYP26A1, LAMA5, NAV3, DNAJC12, HTR1D, ELF3,
ANXA9, DKK3, ITGA10, RAB27B, CREB3L3, CYTH4, PIK3CG, GGTLC1, SH3TC1, EMP1, CARD19, SELL, PLEKHG4, JUP, MRAS, DENND3, MMP19, CISH, MAP3K8, DGAT2, AFAP1L2, SLC30A1, CTSS, SH2D1B, CRISPLD2,
NGFR, PIWIL2, ARMCX1, TMEM255A, GSDMC, SCG5, GGT2P, PREX1, GPR55, ESM1, DDIT4L, TRPC4, KCNIP3, FGD3, MYO6, LGALS9B, VEPH1, RSAD2, APOL6, MFAP2, CORO2A, SH3TC2, GOLT1A, TLR3, ZFP36,
PPL, SNED1, GPR162, SOST, VIT, IL6, BCAN, FCRLA, SCG2, KIF6, LRAT, TMCC3, SLC12A6, CMPK2, SMAD3, CD34, ISL1, MFSD2B, TCIRG1, ID2, PROS1, MYBPC1, HELZ2, FYB1, SLC17A5,
FST, ALDH3B1, FRK, DLX3, CDK18, GGTLC3, CXCL3, LRRC71, H4C13, SYNPO, AP1S3, EPN2, CARD14, PLXNA2, PLEKHA4, STOM, STAT6, PCSK1, GATM, ANXA8L1, CHGB, RORC, ANK3, GNG2, ALDH3B2,
APOL3, SCNN1A, EREG, ABTB3, CAPN5, TGFA, ANXA8, SDS, DMBT1, PTPN22, NLRP3, ST3GAL6, UBA7, HECW2, ROBO4, ANK1, NFAM1, ARRB1, ACOX2, IL4I1, COBL, ODAPH, CX3CL1, OAS2, IKZF2,
MEIS3, NR4A2, MAP7, BCHE, CD33, EML6, SRGN, TRPM2, LDHD, MINDY1, AMPD3, VNN1, LAT2, EXOC3L4, RARG, SLC38A11, NALCN, SERPINB7, TRPV2, PLEKHA6, ALS2CL, LLGL2, ANO1, LAMC2, ETNPPL,
MX1, SLITRK6, CYP26B1, GGT3P, NT5E, ANGPT4, RASSF6, ABI3BP, SLC7A8, PRDM8, ZG16B, ARHGAP45, PSMB9, ITGBL1, PTGES, PI16, PITPNM2, GIPR, KCNF1, ALDH1A1, IFITM1, PCDHB10, TNFAIP2, TMEM71, CDH15,
PGPEP1, GBP3, P3H2, GBP2, LAMB3, SH2D3C, CFH, SIGLEC15, IFI44L, ISG20, ZFYVE28, SH3RF3, SHISAL1, NECAB2, ITGB2, SECTM1, RASA4, ANTXR2, BEST3, ICAM1, SOSTDC1, SYT12, H4C6, DIRAS1, RP1,
XDH, KIAA0513, C3, BLK, MYO7B, TFPI, PRR15, LY96, OTOGL, SHC3, LSP1, LMTK1, C3AR1, CREG2, MEIS3P2, CP, GBP1, SBK3, IL1A, CALCRL, MILR1, CTSB, CLDN1, FGF14, ZMIZ1,
RXRA, NGEF, FAM167A, MAGEB6, SLC14A1, CPNE7, FAM131C, CALB2, H4C9, RIGI, GGT5, MAN1A1, S1PR1, CSF2, FCRLB, MCF2, RASGRP1, SLC37A2, L3MBTL4, CA11, ALX4, NPR3, CLGN, MGLL, MSLN,
SMIM1, MYPN, PODXL, SQOR, PTGS1, H2AC8, EML2, GPRC5A, CDCP1, EDN1, GNAZ, TJP3, SYNE3, VSX1, PAQR5, PHLDA2, CATSPER1, ITM2C, ACSL5, TCIM, LIPH, IFIT1, MGAT4A, H4C16, TXLNB,
CNTNAP1, ITGAX, PSORS1C2, COL10A1, RAB3D, TSPAN1, GREM2, CD22, CASP1, GSE1, SLC46A3, FRMD4B, KLHL30, PHYHIP, CARD6, ADA, ENPP2, CDK5R2, PLSCR4, HMGA1, TMEM229B, C5AR1, PLA2G4C, CHI3L1, DDO,
JAG2, SGSH, SLC37A1, IL4R, DOCK3, MAML3, CDH6, NYAP1, HSD17B3, CSF2RA, POSTN, COL13A1, PTPRH, SEMA6B, MAST4, GRHL3, CYP19A1, GULP1, DKK1, SRCIN1, TNS4, NXF3, PROX2, BEX2, NOVA2,
TLE2, SLC9A5, CDH23, SDC4, LY6K, EDN2, GPER1, SLC6A6, BEX1, TTC39A, ITGA2, ALK, HES1, FCHO1, STMN3, BDKRB1, UNC93B1, IL1B, PPM1H, IFIT3, CTNNBIP1, LGALS9, ALDH3A1, CTSH, SLC26A11,
RAB7B, IFIT2, RASEF, ADRB2, SLC43A2, H4C14, HTRA1, TRPM4, WFDC3, GRK5, SAMD11, GALNT5, NRCAM, IGFN1, SOCS5, MSTN, ABCG2, TMEM59L, ANGPTL4, AKR1C2, TRIM29, PLEKHH2, TAFA3, IFITM3, ID4,
KIAA1671, CCDC69, PRKCD, TNFRSF9, ENTPD8, CDH10, PLCXD2, DAB1, H4C5, AKR1C3, NRG2, RGS2, RILP, TMEM145, TNFSF15, IQCN, H4C4, GALT, TRIML2, VGF, PKIA, AKR1C1, CNR1, DGKA, SAMD9L,
GOLGA7B

Gene set: PMC6405761-41598 2019 39473 MOESM2 ESM.xlsx-U87 N5 2FC Up-Gene Name
Study: PMC6405761
